sensorineural hearing loss
Homo sapiens, Rat Genome Database disease ontology annotations

An inner ear disease that is characterized by hearing loss resulting from damage to the cochlea, auditory nerve and/or brainstem.

Identifier: DOID:10003
Synonyms: central hearing loss; cochlear hearing loss; perceptive deafness; perceptive hearing loss; perceptive hearing loss or deafness; sensorineural deafness
Parent terms: is a inner ear disease; is a Hearing Loss
Child terms with annotated genes: Usher syndrome (41); autosomal dominant nonsyndromic deafness (71); autosomal recessive nonsyndromic deafness (110); X-linked nonsyndromic deafness (9); Bart-Pumphrey syndrome (1); Bjornstad syndrome (1); Athabaskan brainstem dysgenesis syndrome (1); Brown-Vialetto-Van Laere syndrome (4); Townes-Brocks syndrome (2); autosomal dominant cerebellar ataxia, deafness and narcolepsy (1); cortical deafness (35); EAST syndrome (1); MYH-9 related disease (3); Pendred syndrome (6); deafness-intellectual disability, Martin-Probst type syndrome (1); Griscelli syndrome (3); hypoparathyroidism-deafness-renal disease syndrome (1); combined pituitary hormone deficiency 3 (2); autosomal recessive distal renal tubular acidosis 3 with or without sensorineural hearing loss (2); early-childhood-onset neurodegeneration with retinitis pigmentosa, sensorineural hearing loss, and demyelinating peripheral neuropathy (1); otospondylomegaepiphyseal dysplasia, autosomal recessive (2); autosomal recessive spinocerebellar ataxia 19 (1); Heimler syndrome 1 (4); split hand-foot malformation 1 with sensorineural hearing loss (1); ocular albinism with sensorineural deafness (1); thiamine-responsive megaloblastic anemia syndrome (1); Donnai-Barrow syndrome (1); Bartter disease type 4A (1); Bartter disease type 4b (3); Charcot-Marie-Tooth disease type 1E (2); Charcot-Marie-Tooth disease type 2J (1); Charcot-Marie-Tooth disease X-linked recessive 4 (1); dilated cardiomyopathy 1J (1); Wolfram syndrome 2 (1); uveal coloboma-cleft lip and palate-intellectual disability (1); histiocytosis-lymphadenopathy plus syndrome (1); craniofacial-deafness-hand syndrome (1); Vohwinkel syndrome (1); dominant optic atrophy plus syndrome (1); palmoplantar keratoderma-deafness syndrome (2); Marshall syndrome (1); corneal dystrophy-perceptive deafness syndrome (1); DOORS syndrome (4); high myopia-sensorineural deafness syndrome (1); Ayme-Gripp syndrome (1); aminoglycoside-induced deafness (1); autosomal-mitochondrial sensorineural deafness (3); spondyloepiphyseal dysplasia, sensorineural hearing loss, intellectual developmental disorder, and Leber congenital amaurosis (1); Johanson-Blizzard syndrome (1); De Hauwere syndrome (2); Keratoderma-Ichthyosis-Deafness Syndrome, Autosomal Recessive (1); Chudley-Mccullough syndrome (2); Presbycusis (20); Distal Renal Tubular Acidosis 2 with Progressive Nerve Deafness (1); Cutis Verticis Gyrata, Retinitis Pigmentosa, and Sensorineural Deafness (1); Deafness-Infertility Syndrome (2); Hearing Loss, Noise-Induced (57); Perrault Syndrome 1 (7); Familial Visceral Neuropathy 2, Autosomal Recessive (1); Sudden Hearing Loss (17)
Evidence codes: EXP inferred from experiment; IAGP association of genotype and phenotype; IDA direct assay; IEP expression pattern; IMP mutant phenotype; ISO sequence orthology; ISS sequence or structural similarity

Genes annotated directly (273):
- PJVK: IAGP from ClinVar PMID:16804542; IAGP from ClinVar PMID:17301963
- BRAF: IAGP from ClinVar PMID:17704260; IAGP from ClinVar PMID:25741868
- KL: ISO PMID:21167925
- STRA6: IAGP from ClinVar PMID:19839040
- ARID1B: IAGP from ClinVar PMID:17576681
- ERCC8: ISO PMID:25762674
- CDH23: IAGP from ClinVar PMID:11138009; IAGP from ClinVar PMID:12075507; IAGP from ClinVar PMID:25741868; 1 more
- IFNAR1: IAGP from ClinVar PMID:28492532
- STX4: IAGP from ClinVar PMID:30311386
- USP31: IAGP from ClinVar PMID:25741868
- GATA4: IAGP from ClinVar PMID:25741868
- CLCNKA (chloride voltage-gated channel Ka): IAGP PMID:15044642
- SNX14: IAGP from ClinVar; IAGP from ClinVar PMID:25439728
- OTOG: IAGP from ClinVar PMID:24033266
- ILDR1: IAGP from ClinVar PMID:21255762; IAGP from ClinVar PMID:25668204
- CBS: IAGP from ClinVar PMID:10363126
- RYR3 (ryanodine receptor 3): IAGP from ClinVar PMID:28492532
- TICAM1: IAGP from ClinVar PMID:25741868
- COL4A4: IAGP from ClinVar PMID:25741868
- COL9A3: IAGP from ClinVar PMID:25741868
- CNOT3: IAGP from ClinVar PMID:25741868
- ITGA2: IAGP PMID:22948415
- NEFL: IAGP from ClinVar PMID:12477167
- LRSAM1: IAGP from ClinVar PMID:25741868
- ATP1A1: ISO PMID:23827367
- MAN2B1: IAGP from ClinVar PMID:15035660
- SPNS2 (SPNS lysolipid transporter 2, sphingosine-1-phosphate): IAGP from ClinVar PMID:25741868
- TECTA: IAGP from ClinVar PMID:20947814; IAGP PMID:9590290; IAGP PMID:9949200
- DDX3X: IAGP from ClinVar; IAGP from ClinVar PMID:25741868
- TBC1D24: IAGP from ClinVar PMID:23526554; IAGP from ClinVar PMID:24291220
- HARS2: IAGP from ClinVar; IAGP from ClinVar PMID:25741868
- ATP6V0A4: IAGP from ClinVar PMID:25741868
- MPO: IAGP from ClinVar PMID:15108282
- OTOGL: IAGP from ClinVar PMID:17576681; IAGP from ClinVar PMID:23122586; IAGP from ClinVar PMID:25741868; 1 more
- PDZD7: IAGP from ClinVar; IAGP from ClinVar PMID:25741868
- RHOA: IAGP from ClinVar PMID:25741868
- COL11A1: IAGP from ClinVar PMID:25741868; IAGP from ClinVar PMID:28492532
- TCF19 (transcription factor 19): IAGP from ClinVar PMID:25741868
- GLI2: IAGP from ClinVar PMID:28492532
- FGA: IAGP from ClinVar PMID:25741868
- GJC3: ISO PMID:16481432
- BCAP31: IAGP from ClinVar; IAGP PMID:24011989
- MITF: IAGP from ClinVar PMID:20127975; IAGP from ClinVar PMID:25741868
- MT-TL1 (mitochondrially encoded tRNA leucine 1 (UUA/G)): IAGP from ClinVar PMID:10799437
- ANKRD11: IAGP from ClinVar PMID:25741868
- KMO: IAGP from ClinVar PMID:25741868
- FGFR3: IAGP from ClinVar PMID:10053006
- SMC1A: IAGP from ClinVar PMID:20635401
- ATP8A2: IAGP from ClinVar PMID:28492532
- LONP1: IAGP from ClinVar PMID:25741868
- SLC25A42: IAGP from ClinVar PMID:25741868
- POLG: IAGP from ClinVar; IAGP from ClinVar PMID:11555352; IAGP from ClinVar PMID:12210792
- HCN4: IAGP from ClinVar PMID:25741868
- TANC2: IAGP from ClinVar PMID:25741868
- MYO6 (myosin VI): IAGP from ClinVar; IAGP PMID:11468689; IAGP from ClinVar PMID:25741868
- NLRP3: IAGP from ClinVar PMID:11687797
- MBTPS2: IAGP from ClinVar PMID:25741868
- TAFAZZIN: IAGP from ClinVar PMID:25741868
- PQBP1: IAGP from ClinVar; IAGP from ClinVar PMID:25741868
- ERCC6: IAGP from ClinVar PMID:25741868; ISO PMID:25762674
- IRX5: EXP from CTD PMID:22581230
- TLK2: IAGP from ClinVar PMID:28492532
- SLC2A10: IAGP from ClinVar PMID:17935213
- ALDH18A1: IAGP from ClinVar PMID:28492532
- GPSM2 (G protein signaling modulator 2): IAGP PMID:20602914; IAGP PMID:21348867
- UNC45A: IAGP from ClinVar PMID:28492532
- ATRX (ATRX chromatin remodeler): IAGP from ClinVar PMID:23352163
- CLPP: IAGP from ClinVar PMID:25741868
- SMAD3: IAGP from ClinVar PMID:25741868
- APOE: susceptibility, IAGP PMID:17454231
- MSRB3: IAGP from ClinVar PMID:28492532
- MECOM: IAGP from ClinVar PMID:25741868
- ATP13A2: IAGP from ClinVar PMID:25741868
- BRIP1: IAGP from ClinVar PMID:16280053; IAGP from ClinVar PMID:25186627
- RBBP5: IAGP from ClinVar PMID:25741868
- LETM1: IAGP from ClinVar PMID:25741868
- SRC: treatment, ISO PMID:24472721
- KCNJ16: IAGP from ClinVar PMID:25741868
- HUWE1: IAGP from ClinVar PMID:25741868
- MCCC2: IAGP from ClinVar PMID:25741868
- TRRAP: IAGP from ClinVar; IAGP from ClinVar PMID:25741868
- TMIE: IAGP PMID:12145746; IAGP from ClinVar PMID:16389551; IAGP from ClinVar PMID:25741868; 1 more
- TBX1: IAGP from ClinVar; IAGP PMID:32110744
- BARD1: IAGP from ClinVar PMID:25741868
- RTN4IP1: IAGP from ClinVar PMID:25741868
- SLC26A5: ISO PMID:19363478
- ATOH1: IAGP from ClinVar PMID:25741868
- MME: IAGP from ClinVar PMID:25741868
- BSND: IAGP PMID:11687798
- NGF: IEP PMID:14587217
- NEFH: IAGP from ClinVar PMID:17576681
- USH1G: IAGP from ClinVar PMID:25741868
- CHD7: IAGP from ClinVar; IAGP from ClinVar PMID:16400610; IAGP from ClinVar PMID:18505430; 1 more
- BRCA2: IAGP from ClinVar PMID:21218378
- PRDM16: IAGP from ClinVar PMID:24033266
- ABCC6: IAGP from ClinVar PMID:11536079
- ERCC4 (ERCC excision repair 4, endonuclease catalytic subunit): IAGP from ClinVar PMID:20221251
- GFM2: IAGP from ClinVar; IAGP from ClinVar PMID:28492532
- KCNQ4: IAGP PMID:10369879; IAGP from ClinVar PMID:25741868; IAGP from ClinVar PMID:27081546
- DPT (dermatopontin): IAGP from ClinVar PMID:27876815
- GATA3: IAGP from ClinVar; IAGP PMID:10935639; IAGP from ClinVar PMID:11389161; 1 more
- BRF1: IAGP from ClinVar PMID:25741868
- ATP7B: IAGP from ClinVar PMID:10453196
- PRPS1: IAGP from ClinVar; IAGP from ClinVar PMID:25182139
- ECHS1: IAGP from ClinVar; IAGP from ClinVar PMID:25741868
- LIG3: IAGP from ClinVar PMID:25741868
- OPA1: IAGP from ClinVar PMID:25741868
- LRP5: IAGP from ClinVar PMID:25741868
- USH2A: IAGP from ClinVar PMID:10729113; IAGP from ClinVar PMID:17085681; IAGP from ClinVar PMID:25741868
- HAAO: IAGP from ClinVar PMID:25741868
- SKI: IAGP from ClinVar PMID:28492532
- MYO7A: IAGP from ClinVar PMID:15300860; IAGP from ClinVar PMID:16449806; IAGP from ClinVar PMID:16470552; 6 more
- NCOA3: IAGP from ClinVar PMID:30311386
- COL5A1: IAGP from ClinVar PMID:19344236
- COL2A1: EXP from CTD PMID:16189708; IAGP from ClinVar PMID:25741868
- GIPC3: IAGP from ClinVar; IAGP from ClinVar PMID:23510777
- ATP1B1: ISO PMID:23827367
- MT-CYB: IAGP from ClinVar; IAGP from ClinVar PMID:28027978
- WDR45: IAGP from ClinVar PMID:23176820
- COL1A2: IAGP from ClinVar PMID:16786509; IAGP from ClinVar PMID:21520333
- HLA-DRB1: susceptibility, IAGP PMID:8712634
- MT-TA: IAGP from ClinVar PMID:31965079
- TMCO1: IAGP from ClinVar PMID:25741868
- TRPV4: IAGP from ClinVar PMID:28492532
- LRP2: EXP from CTD PMID:17632512; IAGP from ClinVar PMID:24406863
- EDNRB: ISO PMID:21915282
- USH1C (USH1 protein network component harmonin): IAGP from ClinVar PMID:10973247; ISO PMID:20211154
- LZTR1: IAGP from ClinVar PMID:25741868
- ASAH1: IAGP from ClinVar PMID:24164096
- TNRC6B: IAGP from ClinVar PMID:25741868
- ZBTB20: IAGP from ClinVar; IAGP from ClinVar PMID:25741868
- POGZ: IAGP from ClinVar PMID:25741868
- EYA4: IAGP PMID:15735644
- IL2: IDA PMID:9693304
- TSC2: IAGP from ClinVar PMID:25741868
- WHRN: IAGP PMID:12833159; IAGP from ClinVar PMID:21569298
- ALMS1: IAGP from ClinVar PMID:28492532
- CHRNB2: IAGP from ClinVar PMID:26467025
- MYH9: IAGP from ClinVar PMID:25741868 | disease progression, IAGP PMID:26226608
- PHEX: ISO PMID:15029877
- CTCF: IAGP from ClinVar PMID:25741868
- OPA3: IAGP from ClinVar PMID:25741868
- DIAPH1: IAGP from ClinVar PMID:28492532 | susceptibility, IAGP PMID:9360932
- GGPS1: IAGP from ClinVar PMID:25741868
- F5: IAGP PMID:16015153
- CASK: IAGP from ClinVar PMID:18414213
- COL11A2: EXP from CTD PMID:16637051; IAGP from ClinVar PMID:25741868
- RAB3A: IAGP from ClinVar PMID:25741868
- LOXL3: IAGP from ClinVar PMID:25741868
- EPS8: IAGP from ClinVar PMID:25741868
- POU3F4: IAGP from ClinVar; IAGP from ClinVar PMID:19671658
- PTEN: IAGP from ClinVar PMID:21194675
- PLA2G6: IAGP from ClinVar PMID:16783378
- ACTG1: IAGP from ClinVar PMID:13680526; IAGP from ClinVar PMID:25741868
- PTPRQ: IAGP from ClinVar; IAGP from ClinVar PMID:25741868
- STK11: IAGP from ClinVar PMID:25741868
- AFG2A: IAGP from ClinVar PMID:25741868
- TTN: IAGP from ClinVar PMID:22335739; IAGP from ClinVar PMID:25741868
- SUGCT: IAGP from ClinVar PMID:18925613
- TNF: IDA PMID:23165380; IEP PMID:19684145; IMP PMID:16988499
- ZMYND11: IAGP from ClinVar PMID:25217958
- STRC: IAGP PMID:11687802; IAGP from ClinVar PMID:22147502; IAGP from ClinVar PMID:24033266
- TSPEAR: IAGP from ClinVar PMID:25741868
- MYH7B: IAGP from ClinVar PMID:28492532
- EDN3: IAGP from ClinVar PMID:25741868
- MT-TH: IAGP from ClinVar PMID:31965079
- LRPPRC: IAGP from ClinVar PMID:25741868
- MYO3A: IAGP from ClinVar PMID:12032315
- IFNG: IDA PMID:15937357; IEP PMID:19684145
- PTPN11: IAGP from ClinVar PMID:11992261
- ATP2B2: IAGP from ClinVar; IAGP from ClinVar PMID:25741868
- QRICH1: IAGP from ClinVar PMID:25741868
- UTP20: IAGP from ClinVar PMID:25741868
- ACTB: EXP from CTD PMID:16685646; IAGP from ClinVar PMID:12325076
- NDUFAF6: IAGP from ClinVar PMID:25741868
- HLA-B: IAGP PMID:15855027
- ALG1: IAGP from ClinVar PMID:17576681
- CARMIL1: IAGP from ClinVar PMID:25741868
- CLN8: IAGP from ClinVar PMID:28492532
- CPT2: IAGP from ClinVar PMID:10090476
- BDNF (brain derived neurotrophic factor): ISO PMID:20598895
- CACNA1D: IAGP from ClinVar PMID:26680202
- GSDME: IAGP from ClinVar PMID:25741868; IAGP PMID:9771715
- MARVELD2: IAGP from ClinVar PMID:25741868
- OXR1: IAGP from ClinVar; IAGP from ClinVar PMID:36130215
- TMPRSS3: IAGP from ClinVar; IAGP PMID:11137999; IAGP from ClinVar PMID:11424922; 4 more
- MYH14: IAGP PMID:15015131; IAGP from ClinVar PMID:25741868
- SOX9: IAGP from ClinVar PMID:25741868
- SLC52A2: IAGP from ClinVar PMID:25741868
- FGF3: EXP from CTD PMID:17656375; IAGP from ClinVar; IAGP from ClinVar PMID:25432227
- CREBBP: IAGP from ClinVar; IAGP from ClinVar PMID:25741868
- SACS: IAGP from ClinVar PMID:25741868
- FLNA: IAGP from ClinVar PMID:25741868
- SLC26A4: EXP from CTD PMID:15279074; IAGP from ClinVar; IAGP from ClinVar PMID:10190331; 3 more
- CTSC: IAGP from ClinVar PMID:28492532
- SOD2: ISO PMID:15109710
- SCP2: IAGP from ClinVar PMID:25741868
- COL12A1: IAGP from ClinVar PMID:25741868
- RRM2B: IAGP from ClinVar PMID:21951382; IAGP from ClinVar PMID:25741868
- GFER: IAGP from ClinVar PMID:28492532
- H1-4 (H1.4 linker histone, cluster member): IAGP from ClinVar PMID:23945933
- FOXI1: IAGP from ClinVar PMID:25741868
- PEX6: IAGP from ClinVar PMID:15542397; IAGP from ClinVar PMID:19877282; IAGP from ClinVar PMID:28492532
- LOXHD1: IAGP from ClinVar PMID:24033266
- GJB2: EXP from CTD PMID:15091236; IAGP from ClinVar PMID:10049954; IAGP from ClinVar PMID:10204859; 10 more
- HTRA1: IAGP from ClinVar PMID:25741868
- CAT (catalase): ISO PMID:15109710
- TUBB4B (tubulin beta 4B class IVb): IAGP from ClinVar PMID:25741868
- JAG1: IAGP from ClinVar PMID:25741868
- COX18: IAGP from ClinVar PMID:25741868
- MYO1A: IAGP PMID:12736868
- CIB2: IAGP from ClinVar PMID:25741868
- SLC12A2: IAGP from ClinVar; IAGP from ClinVar PMID:25741868; ISO PMID:23827367
- EFL1: IAGP from ClinVar PMID:25741868
- PLSCR4: IAGP from ClinVar PMID:25741868
- EMC1: IAGP from ClinVar PMID:25741868
- CNTNAP1: IAGP from ClinVar PMID:25741868
- MBL2: susceptibility, IAGP PMID:23246423
- FADD: EXP from CTD PMID:17656375
- CD19: IAGP from ClinVar PMID:25741868
- MT-TV: IAGP from ClinVar PMID:31965079
- TRNT1: IAGP from ClinVar PMID:28492532
- SEMA3D: IAGP from ClinVar PMID:27876815
- LAMA1: IAGP from ClinVar PMID:16199547; IAGP from ClinVar PMID:28492532
- PTGDS (prostaglandin D2 synthase): ISO PMID:23827367
- GJB3: EXP from CTD PMID:11309368; IAGP from ClinVar PMID:11309368
- SPG11: IAGP from ClinVar PMID:18079167
- KCNJ10: IAGP from ClinVar PMID:32581362; ISO PMID:23827367
- CFTR: IAGP from ClinVar PMID:10376575; IAGP from ClinVar PMID:11186891
- CDC14A: IAGP from ClinVar PMID:25741868
- TOP3A: IAGP from ClinVar PMID:25741868
- SLC52A3: IAGP from ClinVar; IAGP from ClinVar PMID:21512156
- SMPD4: IAGP from ClinVar PMID:25741868
- SLC29A3: IAGP from ClinVar PMID:18940313
- MPZ: IAGP from ClinVar PMID:12805115; IAGP from ClinVar PMID:14711881
- CAPN5: IAGP from ClinVar PMID:28492532
- PAX3: IAGP from ClinVar; IAGP from ClinVar PMID:1347148; IAGP from ClinVar PMID:20127975; 1 more
- KCNQ1: IAGP from ClinVar PMID:1584047
- ACOX1: IAGP from ClinVar PMID:25741868
- TERT: IAGP from ClinVar PMID:15814878
- SRRT: IAGP from ClinVar PMID:25741868
- COL9A1 (collagen type IX alpha 1 chain): EXP from CTD PMID:16909383; IAGP from ClinVar PMID:25741868
- APC: IAGP from ClinVar PMID:28492532
- MT-CO1: IAGP from ClinVar PMID:15647368
- KMT2C: IAGP from ClinVar PMID:25741868
- COL4A5: IAGP from ClinVar PMID:17576681; IAGP from ClinVar PMID:25741868
- KIF1A: IAGP from ClinVar PMID:25741868
- MYO15A (myosin XVA): IAGP from ClinVar; IAGP from ClinVar PMID:12408074; IAGP from ClinVar PMID:15654330; 5 more
- F2 (coagulation factor II, thrombin): IAGP PMID:17334320; IDA PMID:18636032
- TBCEL-TECTA (TBCEL-TECTA readthrough): IAGP from ClinVar PMID:20947814
- COL4A3: IAGP from ClinVar PMID:25741868
- TMC1: IAGP from ClinVar; IAGP PMID:11850618; IAGP from ClinVar PMID:24033266; 1 more
- OTOF: IAGP from ClinVar PMID:12525542; IAGP from ClinVar PMID:16199547; IAGP from ClinVar PMID:18381613; 4 more
- SCN2A: IAGP from ClinVar PMID:25741868
- KMT2D: IAGP from ClinVar PMID:16199547; IAGP from ClinVar PMID:21280141
- SEPTIN9: IAGP from ClinVar PMID:16186812
- WDR44: IAGP from ClinVar PMID:25741868
- WFS1: IAGP from ClinVar; IAGP from ClinVar PMID:10521293; IAGP PMID:11709537; 6 more
- IMPDH2: IAGP from ClinVar PMID:25741868
- MPZL2: IAGP from ClinVar PMID:25741868
- ATP1A3: IAGP from ClinVar PMID:24468074; IAGP from ClinVar PMID:25741868
- UNC80 (unc-80 subunit of NALCN channel complex): IAGP from ClinVar PMID:25741868
- PUS7: IAGP from ClinVar PMID:25741868
- FGFR2: IAGP from ClinVar PMID:25741868; IAGP from ClinVar PMID:30311386
- PLEC: IAGP from ClinVar PMID:25741868
- GABRA1: IAGP from ClinVar PMID:28492532
- ESPN: IAGP from ClinVar PMID:25741868; IAGP from ClinVar PMID:28492532
- EP300: IAGP from ClinVar; IAGP from ClinVar PMID:25741868
- TWNK: IAGP from ClinVar PMID:11431692
- P2RX2: IAGP from ClinVar PMID:28492532
- PRKCB: IAGP from ClinVar PMID:27329761
- TRIOBP: IAGP from ClinVar PMID:28492532
- TANGO2: IAGP from ClinVar PMID:25741868

Genes annotated directly: IAGP from ClinVar (43):
- PHF7 (PHD finger protein 7)
- AFG2B (AAA ATPase AFG2B)
- GLDC (glycine decarboxylase)
- FITM2 (fat storage inducing transmembrane protein 2)
- HSPB1 (heat shock protein family B (small) member 1)
- BDP1 (BDP1 general transcription factor IIIB subunit)
- CHMP2B (charged multivesicular body protein 2B)
- CLCN3 (Cl-/H+ antiporter 3)
- IGF1R (insulin like growth factor 1 receptor)
- MYO1F (myosin IF)
- GABRR2 (gamma-aminobutyric acid type A receptor subunit rho2)
- LMX1A (LIM homeobox transcription factor 1 alpha)
- DDX11 (DEAD/H-box helicase 11)
- SLC17A5 (solute carrier family 17 member 5)
- DNM1 (dynamin 1)
- PC (pyruvate carboxylase)
- PRICKLE3 (prickle planar cell polarity protein 3)
- GAB1 (GRB2 associated binding protein 1)
- OXA1L (OXA1L mitochondrial inner membrane insertase)
- HNRNPU (heterogeneous nuclear ribonucleoprotein U)
- ATAD3A (ATPase family AAA domain containing 3A)
- PIK3CA (phosphatidylinositol-4,5-bisphosphate 3-kinase catalytic subunit alpha)
- TAF1 (TATA-box binding protein associated factor 1)
- KIF16B (kinesin family member 16B)
- COL27A1 (collagen type XXVII alpha 1 chain)
- ASH1L (ASH1 like histone lysine methyltransferase)
- PAPSS1 (3'-phosphoadenosine 5'-phosphosulfate synthase 1)
- GCC2 (GRIP and coiled-coil domain containing 2)
- NFIA (nuclear factor I A)
- MED13 (mediator complex subunit 13)
- OTOA (otoancorin)
- CRYM (crystallin mu)
- KDM5B (lysine demethylase 5B)
- GRHL2 (grainyhead like transcription factor 2)
- GRIN2D (glutamate ionotropic receptor NMDA type subunit 2D)
- ADPRS (ADP-ribosylserine hydrolase)
- OPHN1 (oligophrenin 1)
- PLS1 (plastin 1)
- UTRN (utrophin)
- DHX30 (DExH-box helicase 30)
- VPS13B (vacuolar protein sorting 13 homolog B)
- RIPOR2 (RHO family interacting cell polarization regulator 2)
- SYNE4 (spectrin repeat containing nuclear envelope family member 4)

Genes annotated directly: ISS from MouseDO (4):
SLITRK6, SLC7A14, SLC7A8, GAS2

Shown not to apply (2):
- F2 : no association, IAGP PMID:16572609
- F5 : no association, IAGP PMID:16572609

Further genes annotated to more specific terms (246):
ABCC1, ADCY1, ADGRV1, AIFM1, AQP4, ARC, ARSG, ATP11A, ATP6V1B1, ATP6V1C1, BCS1L, C10orf105, CABP2, CACNA1A, CALB1, CAMK2A, CAMK2B, CATSPER2, CCDC50, CCL2, CCR2, CD151, CD164, CDH1, CDH2,
CDKN1A, CEACAM16, CEACAM16-AS1, CEP135, CEP250, CFI, CISD2, CLCNKB, CLDN14, CLDN9, CLIC5, CLRN1, CLRN2, CNKSR1, CNTN1, COASY, COCH, COL4A6, COQ8A, CRX, DACT1, DAP3, DCDC2, DGKQ, DIABLO,
DIAPH3, DLX5, DMXL2, DNMT1, DSPP, DYSF, EDN1, ELMOD3, EPHA10, EPS8L2, ERBB2, ESRP1, ESRRB, FBN1, FDXR, FMN1, FOXA2, FOXC1, FSHR, GAD1, GAP43, GATAD1, GJA1, GJB4, GJB6,
GPN2, GPR156, GPRASP2, GPX3, GRAP, GREB1L, GRXCR1, GRXCR2, GSK3B, GSTM1, GSTT1, HARS1, HDAC6, HGF, HIF1A, HLA-DQA1, HOMER2, HOXA1, HSD17B4, HSPA1A, HSPA1B, HSPA1L, IARS2, ICAM1, IGF1,
IL1R2, IL4R, IL6, KARS1, KCNE1, KIAA0586, KIF11, KIF5A, KIFBP, KITLG, KLC4, LHFPL5, LHX3, LINC01409, LMNA, LOC126806529, LOC129932519, LOC129932532, LOC129932535, LOC129932544, LOC130003959, LOC132088648, LOC132088651, LOC132088654, LOC132088660,
LRTOMT, LTA, MAF, MANF, MAP1B, MCM2, MET, MFN2, MINAR2, MIR107, MIR10A, MIR130B, MIR146B, MIR183, MIR186, MIR190B, MIR200C, MIR30D, MIR30E, MIR325, MIR331, MIR339, MIR381, MIR429, MIR532,
MIR96, MIR99B, MLPH, MMP1, MMP7, MRPL49, MT-RNR1, MT-TK, MT-TS1, MT-TS2, MTHFR, MTR, MYO5A, NAA80, NARS2, NAT2, NF1, NMNAT1, NOB1, NOS3, NOTCH3, NR3C1, OGG1, OSBPL2, PCDH15,
PDE1C, PEX1, PEX26, PI4KB, PITX2, PKHD1L1, PMP2, PMP22, PNPLA8, PNPT1, PON2, POTEI, POU4F3, PPIP5K2, PROC, PROM1, PRPH2, PSAP, PTGER4, PUF60, RAB27A, RAB33A, RAB40AL, RAI1, RDX,
REST, ROR1, RYR1, S1PR2, SALL1, SCD5, SDHD, SELL, SEMA3E, SERPINB6, SERPINE1, SIRT3, SIX1, SLC17A8, SLC19A2, SLC44A4, SLC4A1, SLC4A11, SLC4A7, SLC9A1, SMPX, SOD1, SPTB, TAOK1, THOC1,
TIMM8A, TJP2, TMEM132E, TMEM43, TMTC2, TMTC4, TNC, TOGARAM2, TP63, TPRN, TRIO, TRMU, TUBB1, TYR, UBR1, USH2A-AS1, USP48, VPS33B, WBP2, YAP1, ZFHX4
